# H3K4me3_Colonic Mucosa (part 2 of 3)

Organism: Homo sapiens
Source: Harmonizome dataset Roadmap Epigenomics Histone Modification Site Profiles
Set type: histone modification site profile
Association: gene-histone modification site profile associations by modification of histone near gene in cell or tissue
Measurement: histone DNA-binding by ChIP-seq

Genes, continued:
GUCA2A, GUCD1, GUCY1A2, GUCY2D, GUF1, GUSBP1, GUSBP4, GUSBP5, GXYLT1, GXYLT2, GYG2, GYS1, H2AC11, H2AC14, H2AC15, H2AC16, H2AC20, H2AC25, H2AC8, H2AZ1, H2BC11, H2BC14, H2BC18, H2BC21, H2BC26,
H2BC5, H2BC8, H2BC9, H3-3A, H3C11, H3C13, H3P6, H4C3, H4C8, H6PD, HAAO, HABP4, HACD1, HACD2, HACD4, HACE1, HACL1, HADH, HAGH, HAND1, HAND2, HAND2-AS1, HAP1, HAR1B, HARBI1,
HARS1, HAS2, HASPIN, HAUS2, HAUS5, HAUS8, HAX1, HBM, HBP1, HCAR1, HCFC2, HCG11, HCG25, HCG4, HCK, HCLS1, HCN1, HDAC1, HDAC11, HDAC2, HDAC3, HDAC4, HDAC6, HDAC8, HDAC9,
HDGFL2, HDGFL3, HDHD2, HDIP1, HDX, HEATR1, HEATR5A, HEATR5B, HEATR6, HEBP1, HECTD1, HECTD2, HECTD4, HELLS, HELQ, HELZ, HELZ2, HENMT1, HERC1, HERC2P2, HERC3, HERC5, HERC6, HES1, HES6,
HEXA, HEXA-AS1, HEY1, HFM1, HGS, HGSNAT, HHIPL1, HIBADH, HIC2, HIGD2A, HIGD2B, HILPDA, HINFP, HIRA, HIRIP3, HJURP, HK3, HLA-DRB5, HLA-L, HLCS, HLF, HLTF, HMBOX1, HMCES, HMCN1,
HMG20B, HMGB3, HMGCLL1, HMGCR, HMGCS1, HMGN2, HMGN4, HMGN5, HMGXB4, HMMR, HMOX1, HMSD, HNRNPA1, HNRNPA1L2, HNRNPA1P10, HNRNPA2B1, HNRNPA3, HNRNPH2, HNRNPL, HNRNPUL2, HNRNPUL2-BSCL2, HOMER2, HOMER3, HOMEZ, HOOK1,
HOPX, HORMAD2, HOXB13, HP1BP3, HPCA, HPCAL4, HPD, HPGD, HPRT1, HPS4, HPS5, HPSE, HR, HRAS, HRH1, HRH3, HS1BP3, HS2ST1, HS3ST1, HS3ST2, HS3ST6, HS6ST3, HSBP1, HSBP1L1, HSCB,
HSD11B1L, HSD11B2, HSD17B14, HSD17B2, HSD17B7, HSD17B7P2, HSD52, HSDL1, HSDL2, HSF1, HSF2BP, HSP90B1, HSPA12A, HSPA13, HSPA14, HSPA4L, HSPB2, HSPB2-C11orf52, HSPD1, HSPE1, HSPE1-MOB4, HTR2A, HTR6, HTR7, HTR7P1,
HTRA2, HTT, HTT-AS, HUWE1, HYAL3, HYAL4, HYCC2, HYI, HYKK, IAH1, IARS1, IBA57, IBTK, ICA1L, ICAM3, ICE1, ICE2, IDE, IDH1, IDH3A, IDH3B, IDH3G, IDI1, IDS, IDUA,
IER5L, IFI16, IFI27L2, IFI44L, IFI6, IFIT1, IFIT2, IFT122, IFT172, IFT20, IFT22, IFT27, IFT38, IFT52, IFT54, IFT56, IFT70A, IFT70B, IFT74, IFT81, IFT88, IFTAP, IGF1R, IGF2BP2, IGFBP3,
IGFBP6, IGHMBP2, IGSF9, IGSF9B, IK, IKBKB, IKBKE, IKZF2, IKZF3, IKZF5, IL12A, IL12RB1, IL13RA1, IL15, IL1B, IL1RAP, IL1RAPL1, IL1RAPL2, IL21R, IL34, IL3RA, IL6, IL7, ILDR1, ILDR2,
ILF2, ILF3, IMMP1L, IMMP2L, IMP4, IMPA2, IMPACT, INAFM1, INF2, ING2, ING3, ING4, ING5, INGX, INIP, INKA2, INMT, INMT-MINDY4, INO80, INO80E, INPP4B, INPP5A, INPP5B, INPP5F, INPP5J,
INSR, INSYN2A, INTS10, INTS12, INTS13, INTS14, INTS15, INTS4, INTS5, INTS6, INTS7, INTS8, INTS9, INVS, IP6K1, IPMK, IPO7, IPO9, IPPK, IQCH, IQSEC1, IRAG1-AS1, IRAG2, IRAK1, IRAK1BP1,
IRAK2, IRAK4, IREB2, IRF2, IRGQ, IRS4, IRX4, ISCA1, ISG20L2, ISM2, ISOC2, IST1, ISY1, ISY1-RAB43, ITCH, ITFG1, ITFG2, ITGA8, ITGAX, ITGB1BP1, ITGB3, ITGB3BP, ITGB5, ITGB8, ITIH5,
ITM2A, ITSN1, JAGN1, JAK1, JAKMIP1, JAKMIP2, JAML, JAZF1, JAZF1-AS1, JHY, JKAMP, JMJD1C, JMJD4, JMJD6, JMJD7, JMJD7-PLA2G4B, JOSD2, JPH1, JPX, JRKL, KANK1, KANK2, KANK3, KANSL1L, KASH5,
KAT2A, KAT5, KAT7, KAT8, KATNAL1, KATNAL2, KATNB1, KATNIP, KBTBD11, KBTBD2, KBTBD3, KBTBD4, KBTBD8, KCNA4, KCNAB2, KCNB2, KCND1, KCND2, KCNF1, KCNG1, KCNG3, KCNH1, KCNIP4, KCNJ10, KCNJ11,
KCNJ3, KCNJ4, KCNJ5, KCNJ5-AS1, KCNK12, KCNK13, KCNK4, KCNMB4, KCNN2, KCNQ2, KCNQ3, KCNQ5, KCNS1, KCNS2, KCNS3, KCNT1, KCNV1, KCTD10, KCTD11, KCTD13, KCTD14, KCTD15, KCTD18, KCTD19, KCTD2,
KCTD21, KCTD6, KCTD7, KCTD8, KCTD9, KDELR3, KDF1, KDM1B, KDM2A, KDM4A, KDM4D, KDM6B, KDM7A, KDSR, KGD4, KHDC1, KHDRBS2, KHDRBS3, KHNYN, KHSRP, KIAA0232, KIAA0319, KIAA0586, KIAA0825, KIAA1143,
KIAA1217, KIAA1328, KIAA1549, KIAA1586, KIAA1614, KIAA1958, KICS2, KIF11, KIF12, KIF14, KIF15, KIF16B, KIF17, KIF18A, KIF18B, KIF19, KIF1B, KIF20A, KIF20B, KIF23, KIF24, KIF25, KIF26A, KIF26B, KIF2C,
KIF3B, KIF4A, KIF6, KIF7, KIF9, KIFAP3, KIRREL2, KIZ, KL, KLC1, KLC3, KLF14, KLF15, KLHDC4, KLHDC9, KLHL12, KLHL18, KLHL2, KLHL20, KLHL22, KLHL26, KLHL27, KLHL32, KLHL33, KLHL34,
KLHL35, KLHL4, KLHL5, KLHL8, KLRG2, KMO, KMT2A, KMT5A, KMT5B, KMT5C, KNDC1, KNL1, KNOP1, KPNA1, KPNA2, KPNA4, KPNB1, KPTN, KRABD1, KRABD3, KRABD4, KRAS, KRCC1, KREMEN1, KRIT1,
KRR1, KRT10-AS1, KRT19, KRT7, KRTAP10-5, KRTCAP2, KTN1, KTN1-AS1, KY, KYAT3, L2HGDH, L3HYPDH, L3MBTL1, LAMA2, LAMA3, LAMA5, LAMB2, LAMB3, LAMC2, LAMP1, LAMP3, LAMTOR2, LANCL1, LAP3, LARGE1,
LARP1B, LARS1, LAS1L, LAX1, LAYN, LCA5, LCLAT1, LCN2, LCN8, LCOR, LCORL, LDAH, LDHB, LDHC, LDLRAD4, LDLRAP1, LDOC1, LENG9, LEPROTL1, LETM2, LGALS17A, LGALS2, LGALS8-AS1, LGALS9C, LGALSL,
LGI2, LGMN, LGR5, LGR6, LHFPL1, LHFPL3, LHFPL5, LHFPL6, LHX4, LHX6, LIAS, LIF, LIG1, LILRA2, LILRB1, LIMA1, LIMCH1, LIMD2, LIMS2, LIN52, LIN7A, LIN7B, LIN7C, LIN9, LINC00092,
LINC00240, LINC00265, LINC00313, LINC00336, LINC00339, LINC00466, LINC00467, LINC00471, LINC00473, LINC00475, LINC00482, LINC00511, LINC00574, LINC00612, LINC00652, LINC00685, LINC01465, LINC01550, LINC01555, LINC02716, LINC02872, LINC02913, LINC03042, LINGO3, LINS1,
LIPA, LIPT1, LIPT2, LLGL1, LLGL2, LLPH, LMAN1, LMAN2L, LMBR1, LMBRD1, LMBRD2, LMF1, LMLN, LMTK1, LMTK2, LMTK3, LMX1A, LNP1, LNPEP, LNPK, LNX1, LNX2, LOC100128164, LOC100129518, LOC100130093,
LOC100130298, LOC100130880, LOC100130950, LOC100130987, LOC100130992, LOC100131347, LOC100131496, LOC100131655, LOC100132352, LOC100132356, LOC100134868, LOC100240735, LOC100268168, LOC100270746, LOC100270804, LOC100272217, LOC100287015, LOC100287846, LOC100287944, LOC100288069, LOC100288842, LOC100288846, LOC100288974, LOC100289230, LOC100289361,
LOC100289495, LOC100379224, LOC100499484, LOC100505658, LOC100505715, LOC100505795, LOC100506023, LOC100506083, LOC100506469, LOC100506730, LOC100506844, LOC100507053, LOC100507250, LOC100507351, LOC100507373, LOC100507462, LOC100507564, LOC100631378, LOC100652768, LOC145783, LOC145837, LOC148413, LOC150776, LOC155060, LOC202181,
LOC220729, LOC256880, LOC257396, LOC283194, LOC283683, LOC283922, LOC284023, LOC284648, LOC284798, LOC285074, LOC285626, LOC286059, LOC286189, LOC339529, LOC339807, LOC339874, LOC340357, LOC344967, LOC375196, LOC389705, LOC389765, LOC391322, LOC399815, LOC400620, LOC401052,
LOC401463, LOC440028, LOC440434, LOC440461, LOC441242, LOC441666, LOC554206, LOC642852, LOC643201, LOC643387, LOC643542, LOC643770, LOC643923, LOC644145, LOC644554, LOC644656, LOC645434, LOC645513, LOC646762, LOC646862, LOC646999, LOC647323, LOC648987, LOC650226, LOC652276,
LOC653653, LOC728024, LOC728084, LOC728323, LOC728392, LOC728613, LOC728730, LOC728739, LOC728752, LOC728819, LOC729506, LOC730101, LOC81691, LOH12CR2, LOXL4, LPAR1, LPAR2, LPAR3, LPAR5, LPCAT1, LPCAT4, LPGAT1, LPIN2, LPIN3, LPP-AS2,
LPXN, LRCH2, LRFN2, LRFN3, LRFN5, LRG1, LRGUK, LRIF1, LRIG1, LRIG2, LRP12, LRP3, LRP6, LRRC10B, LRRC14, LRRC14B, LRRC26, LRRC3, LRRC34, LRRC36, LRRC3B, LRRC40, LRRC41, LRRC42, LRRC49,
LRRC4C, LRRC57, LRRC58, LRRC61, LRRC66, LRRC71, LRRC8B, LRRC8C, LRRC8C-DT, LRRC8D, LRRC8E, LRRCC1, LRRFIP1, LRRFIP2, LRRIQ1, LRRIQ3, LRRK1, LRRK2, LRRN2, LRRTM2, LRTOMT, LRWD1, LSG1, LSM1, LSM3,
LSR, LSS, LTAP1, LTBP1, LTO1, LTV1, LUM, LUZP2, LVRN, LXN, LY75, LY75-CD302, LY86, LY96, LYAR, LYPD6, LYPD6B, LYPLA1, LYPLAL1, LYRM2, LYRM4, LYRM9, LYSET, LYSMD1, LYSMD2,
LYSMD4, LYST, LZTFL1, M6PR, MAB21L2, MAB21L4, MACF1, MACO1, MACROD1, MAD1L1, MAD2L1, MAF1, MAFA, MAGEE2, MAGEF1, MAGEH1, MAGEL2, MAGI2, MAGI3, MAGOH, MAGOHB, MAK, MAK16, MAL, MALSU1,
MALT1, MAML1, MANBA, MANEA, MANEAL, MANF, MANSC1, MAOB, MAP1A, MAP1LC3B2, MAP1LC3C, MAP2, MAP2K1, MAP2K5, MAP2K7, MAP3K10, MAP3K13, MAP3K15, MAP3K3, MAP3K4, MAP3K7, MAP3K9, MAP4K1, MAP4K2, MAP4K3,
MAP4K5, MAP6, MAP6D1, MAP7D2, MAP9, MAPK1, MAPK11, MAPK4, MAPK8IP1, MAPK8IP2, MAPK9, MAPKAP1, MAPKAPK5, MAPKAPK5-AS1, MAPRE3, MAPT, MARCHF10, MARCHF2, MARCHF4, MARCHF5, MARCHF6, MARK1, MARK2P9, MAST2, MASTL,
MATK, MATN3, MAU2, MAX, MB21D2, MBD3, MBD4, MBD5, MBIP, MBLAC1, MBLAC2, MBNL3, MBOAT2, MBOAT7, MBTPS1, MC4R, MCC, MCCC2, MCEE, MCF2L, MCF2L-AS1, MCF2L2, MCHR1, MCM3, MCM3AP,
MCM4, MCM5, MCM6, MCM8, MCMBP, MCMDC2, MCOLN2, MCOLN3, MCPH1, MCRIP1, MCRS1, MCTP1, MDFI, MDGA1, MDH1, MDH2, MDK, MDM2, MDP1, MDS2, ME1, ME2, MEAF6, MEAK7, MECR,
MED1, MED10, MED11, MED13L, MED16, MED18, MED20, MED22, MED23, MED26, MED29, MED30, MED4, MED6, MED7, MED8, MED9, MEF2A, MEF2B, MEGF10, MEGF6, MEGF8, MEI1, MEIOB, MEIS3P1,
MELK, MELTF-AS1, MEOX2, MERTK, MESP2, MET, METAP1D, METTL1, METTL13, METTL15, METTL16, METTL17, METTL18, METTL21A, METTL23, METTL24, METTL25, METTL27, METTL2A, METTL2B, METTL3, METTL4, METTL9, MEX3A, MEX3B,
MFAP3L, MFN1, MFSD1, MFSD11, MFSD12, MFSD2B, MFSD6, MFSD6L, MGAT5B, MGC72080, MGMT, MGST1, MIA3, MIB1, MICAL1, MICAL3, MICOS10, MICOS10-NBL1, MICU3, MIEF1, MIER3, MIF4GD, MIGA1, MIMS1, MINAR1,
MINDY3, MINDY4, MIOS, MIPEP, MIPOL1, MIR1224, MIR1258, MIR1260B, MIR1284, MIR144, MIR147B, MIR148A, MIR152, MIR1539, MIR192, MIR194-1, MIR194-2, MIR199A2, MIR203A, MIR203B, MIR210, MIR23A, MIR3131, MIR3150A, MIR3150B,
MIR3153, MIR3178, MIR3184, MIR3185, MIR31HG, MIR320A, MIR330, MIR34B, MIR3610, MIR3652, MIR3655, MIR3656, MIR3661, MIR3663, MIR3665, MIR3913-1, MIR3913-2, MIR423, MIR4278, MIR4449, MIR4466, MIR4479, MIR4492, MIR4497, MIR4519,
MIR4523, MIR4658, MIR4664, MIR4665, MIR4707, MIR4708, MIR4710, MIR4729, MIR4732, MIR4734, MIR4738, MIR4741, MIR4754, MIR4756, MIR4761, MIR4781, MIR4783, MIR4787, MIR4792, MIR564, MIR596, MIR611, MIR623, MIR636, MIR648,
MIR760, MIR9-1, MIR9-2, MIR9-3, MIR935, MIRLET7I, MIS18A, MISO1, MITD1, MIXL1, MKI67, MKKS, MKS1, MLF1, MLH1, MLH3, MLKL, MLLT3, MLNR, MMAA, MMAB, MME, MMGT1, MMP16, MMP19,
MMP24, MMP28, MMS19, MMS22L, MMUT, MN1, MNS1, MNX1, MOAP1, MOB1A, MOB3A, MOCOS, MOCS2, MOGAT1, MON2, MORC2-AS1, MORN2, MOSMO, MOSPD1, MOSPD2, MOXD1, MPC1, MPHOSPH10, MPHOSPH6, MPHOSPH8,
MPLKIP, MPND, MPP1, MPP3, MPPE1, MPV17L2, MPZL2, MRAP2, MRE11, MRGBP, MRM1, MRM2, MRM3, MRNIP, MROH7, MROH7-TTC4, MROH8, MRPL1, MRPL11, MRPL12, MRPL15, MRPL17, MRPL18, MRPL19, MRPL20,
MRPL21, MRPL24, MRPL27, MRPL3, MRPL30, MRPL32, MRPL37, MRPL38, MRPL39, MRPL4, MRPL43, MRPL44, MRPL45, MRPL45P2, MRPL46, MRPL47, MRPL48, MRPL49, MRPL50, MRPL54, MRPL55, MRPL58, MRPL9, MRPS11, MRPS14,
MRPS15, MRPS16, MRPS17, MRPS18A, MRPS18C, MRPS2, MRPS21, MRPS23, MRPS25, MRPS26, MRPS27, MRPS28, MRPS31, MRPS33, MRPS35, MRPS7, MRPS9, MRRF, MRTFA, MRTFB, MRTO4, MSANTD2, MSANTD3, MSANTD4, MSH2,
MSH3, MSI1, MSL3B, MSRB3, MST1, MSTO1, MSX2, MT1A, MT1DP, MT2A, MT3, MTAP, MTCH2, MTCL3, MTERF1, MTERF2, MTERF4, MTF1, MTFR1, MTFR2, MTG1, MTG2, MTHFD1, MTHFD2, MTHFD2L,
MTHFS, MTIF2, MTIF3, MTMR1, MTMR10, MTMR12, MTMR2, MTMR7, MTMR8, MTMR9, MTNAP1, MTNR1A, MTOR, MTR, MTREX, MTRF1, MTRF1L, MTRFR, MTRR, MTX1, MTX3, MUC13, MUC2, MUM1, MUSK,
MUSTN1, MUTYH, MVB12A, MVD, MVK, MX1, MX2, MXD4, MXRA8, MYBBP1A, MYBL1, MYCBP, MYCBPAP, MYCNOS, MYD88, MYEF2, MYH10, MYH7B, MYL12A, MYL6B, MYLK, MYLK-AS1, MYNN, MYO1D, MYO5A,
MYO9A, MYO9B, MYOCD, MYOM2, MYOM3, MYPOP, MYRIP, MYZAP, MZT1, MZT2A, MZT2B, N4BP2, N4BP2L2, NAA15, NAA25, NAA30, NAA38, NAA40, NAA50, NAA60, NAALAD2, NAALADL1, NAALADL2, NAB1, NABP1,
NACAD, NACC1, NADK, NADK2, NAGPA, NAIF1, NALCN, NALF1, NANP, NAP1L2, NAP1L3, NAP1L5, NAPEPLD, NAPRT, NARS2, NAT14, NATD1, NAXE, NBAS, NBPF1, NBR1, NBR2, NCAM2, NCAPD2, NCAPD3,
NCAPG2, NCAPH2, NCDN, NCK1, NCKAP1L, NCKAP5, NCKAP5L, NCMAP, NCOA5, NCOA7, NCOR2, NCSTN, NDC1, NDC80, NDEL1, NDN, NDNF, NDST4, NDUFA1, NDUFA10, NDUFA11, NDUFA12, NDUFA2, NDUFA7, NDUFA9,
NDUFAF1, NDUFAF2, NDUFAF4, NDUFAF5, NDUFAF6, NDUFAF7, NDUFAF8, NDUFB1, NDUFB2, NDUFB5, NDUFB6, NDUFS1, NDUFS3, NDUFS4, NDUFS5, NDUFS6, NDUFS7, NDUFS8, NDUFV1, NDUFV3, NEBL, NECAB1, NECAB2, NECAP1, NECAP2,
NECTIN1, NEDD1, NEDD4, NEDD8, NEDD8-MDP1, NEDD9, NEGR1, NEIL2, NEIL3, NEK10, NEK11, NEK2, NEK3, NEK4, NEK5, NEK9, NELFB, NELL1, NEMF, NEMP2, NENF, NETO2, NEU1, NEU3, NEURL3,
NEURL4, NEXN, NF1, NFASC, NFATC1, NFE2, NFKBIB, NFKBID, NFRKB, NFS1, NFXL1, NFYA, NFYB, NGDN, NGF, NGRN, NHEJ1, NHLRC1, NHLRC2, NHLRC4, NHP2, NHSL2, NIBAN2, NIBAN3, NICN1,
NICOL1, NID1, NIF3L1, NIFK, NIM1K, NIN, NINL, NIP7, NIPAL2, NIPBL, NIPSNAP1, NIPSNAP3A, NIPSNAP3B, NISCH, NKAIN1, NKAIN3, NKAIN4, NKAPD1, NKIRAS1, NKRF, NKX2-1, NKX2-6, NKX3-1, NKX3-2, NKX6-1,
NLK, NLN, NLRC3, NLRP1, NLRP14, NLRP3, NLRX1, NME1, NME4, NME5, NME6, NME7, NME9, NMNAT1, NMNAT3, NMU, NMUR1, NNAT, NOAZFP, NOC4L, NOCT, NODAL, NOG, NOL10, NOL11,
NOL12, NOL4, NOL6, NOL7, NOL8, NOL9, NOLC1, NOMO2, NONO, NOP14, NOP14-AS1, NOP16, NOP2, NOP9, NOSIP, NOTCH1, NOTCH2, NOVA1, NOXA1, NPAS1, NPAS2, NPC2, NPFFR1, NPHP1, NPHP4,
NPHS2, NPL, NPM2, NPM3, NPNT, NPPC, NPR2, NPR3, NPRL3, NPTX2, NPTXR, NPY4R, NPY5R, NQO2, NR2C2, NR3C1, NR3C2, NR4A3, NRAS, NRBF2, NRBP2, NRDC, NRDE2, NRF1, NRG3,
NRG4, NRGN, NRIP2, NRIP3, NRK, NRXN1, NSA2, NSD2, NSDHL, NSMAF, NSMCE1, NSMCE2, NSMCE3, NSMF, NSRP1, NSUN2, NSUN3, NSUN5, NT5C1A, NT5C3A, NT5C3B, NT5DC1, NTAN1, NTAQ1, NTF3,
NTHL1, NTN4, NTNG2, NTPCR, NTRK3, NUBP2, NUBPL, NUCB2, NUCLEOLIN, NUDT1, NUDT11, NUDT12, NUDT13, NUDT14, NUDT16, NUDT16L1, NUDT17, NUDT18, NUDT2, NUDT21, NUDT22, NUDT5, NUDT6, NUDT7, NUF2,
NUFIP1, NUMA1, NUP107, NUP133, NUP160, NUP188, NUP210, NUP214, NUP35, NUP50, NUP54, NUP58, NUP62CL, NUP85, NUP93, NUSAP1, NUTF2, NVL, NWD1, NXF1, NXNL2, NXPE2, NXPH4, NXT1, NYAP1,
OAS3, OAT, OBI1, OBSCN, OBSL1, OCIAD1, ODAD2, ODAD4, ODC1, ODF2L, ODR4, OFD1, OGDH, OGDHL, OGFOD1, OGFOD3, OGFRL1, OIP5, OLA1, OLFML2B, OMA1, ONECUT1, OPA1, OPA3, OPHN1,
OPLAH, OPTN, ORC2, ORC5, ORC6, ORMDL1, ORMDL2, OSBP2, OSBPL1A, OSBPL3, OSBPL6, OSCP1, OSGEP, OSGEPL1, OSM, OSR2, OSTM1, OTUD1, OTUD4, OTUD6B, OTUD7B, OTX1, OVCA2, OXGR1, OXLD1,
OXSR1, P2RX2, P2RY14, P2RY2, P2RY6, P3H1, P3H4, P4HA2, P4HA3, PAAF1, PABPC1, PABPC1L, PACC1, PACRG, PACRGL, PACS1, PACS2, PACSIN1, PACSIN3, PAF1, PAFAH2, PAH, PAICS, PAIP2, PAIP2B,
PAK1IP1, PAK6-AS1, PALB2, PALD1, PALM2AKAP2, PALMD, PALS1, PALS2, PAM, PAM16, PAMR1, PAN2, PAN3-AS1, PANK1, PAPOLB, PAPSS1, PAPSS2, PAQR3, PAQR4, PAQR5, PARD3, PARD3B, PARG, PARK7, PARL,
PARP14, PARP15, PARP16, PARP2, PARP3, PARP9, PARPBP, PARS2, PASK, PATL1, PAWR, PAXBP1, PAXBP1-AS1, PAXX, PBK, PBLD, PBX2, PBX3, PBX4, PC, PCBD2, PCBP1, PCBP1-AS1, PCBP4, PCCA,
PCCB, PCDH7, PCDH9, PCDHA3, PCDHAC1, PCDHB11, PCDHB15, PCDHB18P, PCDHB4, PCDHGB6, PCDHGC4, PCED1A, PCGF6, PCID2, PCIF1, PCK2, PCMTD1, PCMTD2, PCNA-AS1, PCNP, PCNT, PCNX2, PCNX4, PCOLCE2, PCOTH,
PCP4L1, PCYOX1L, PDAP1, PDCD1, PDCD10, PDCD11, PDCD2, PDCD2L, PDCD6, PDCL, PDCL3, PDE1B, PDE1C, PDE4B, PDE4D, PDE7A, PDE8B, PDGFA, PDGFC, PDGFRL, PDHA1, PDHB, PDHX, PDK3, PDLIM2,
PDLIM3, PDP1, PDP2, PDPK1, PDSS2, PDZD11, PDZD9, PDZK1IP1, PEAK1, PEAK3, PEAR1, PEBP1, PEBP4, PECR, PEF1, PEG10, PEMT, PEPD, PER2, PET100, PEX1, PEX11G, PEX12, PEX13, PEX16,
PEX26, PEX3, PEX39, PEX7, PF4, PFDN1, PFDN2, PFDN5, PFKFB2, PFKM, PFN2, PGAM5, PGAP1, PGAP3, PGAP6, PGBD1, PGBD2, PGBD4, PGGHG, PGGT1B, PGLS, PGM1, PGM2, PGM2L1, PGM5,
PGS1, PHAF1, PHB1, PHC1, PHETA1, PHF1, PHF10, PHF11, PHF12, PHF13, PHF14, PHF19, PHF24, PHF6, PHF7, PHGDH, PHKA1, PHKA2, PHKB, PHLDA2, PHOSPHO1, PHOSPHO2, PHOSPHO2-KLHL23, PHTF1, PHTF2,
PI4K2B, PI4KB, PIANP, PIAS1, PIAS2, PIAS3, PIBF1, PICK1, PIEZO2, PIGA, PIGF, PIGG, PIGH, PIGK, PIGM, PIGP, PIGV, PIGX, PIGY, PIH1D2, PIK3C3, PIK3CA, PIK3CG, PIK3R2, PIK3R4,
PIK3R6, PIKFYVE, PILRB, PIM2, PIMREG, PIN4, PINK1, PINX1, PIP4P2, PIP5KL1, PIPOX, PIR, PISD, PITHD1, PITPNB, PITPNC1, PITRM1, PITX1, PJVK, PKD2, PKD2L2, PKHD1L1, PKIB, PKMYT1, PKN2,
PKP1, PLA2G12B, PLA2G2A, PLA2G4C, PLA2G6, PLA2R1, PLAAT1, PLAAT3, PLAAT5, PLAG1, PLAGL1, PLBD1, PLCB1, PLCB2, PLCB4, PLCD1, PLCD4, PLCL1, PLCL2, PLCXD1, PLD1, PLD3, PLD5, PLEKHA1, PLEKHA3,
PLEKHD1, PLEKHG7, PLEKHH3, PLEKHJ1, PLEKHM1P1, PLEKHM3, PLGRKT, PLIN2, PLIN3, PLIN5, PLK1, PLK4, PLLP, PLOD3, PLPP4, PLPP6, PLPPR1, PLPPR3, PLPPR4, PLPPR5, PLSCR4, PLXNA4, PM20D1, PM20D2, PMAIP1,
PMF1, PMF1-BGLAP, PML, PMM2, PMPCA, PMS1, PMS2, PMS2P1, PMS2P4, PMS2P5, PMVK, PNISR, PNMA2, PNMA8A, PNMA8B, PNMT, PNN, PNO1, PNPLA4, PNPO, PNPT1, PNRC2, POC1A, POC5, PODN,
POLA1, POLA2, POLDIP2, POLE3, POLE4, POLG2, POLH, POLI, POLK, POLL, POLM, POLQ, POLR1A, POLR1C, POLR1D, POLR1F, POLR1H, POLR2D, POLR2F, POLR2I, POLR2J, POLR2J3, POLR2J4, POLR3C, POLR3D,
POLR3E, POLR3F, POLR3H, POLR3K, POM121, POM121C, POM121L2, POMC, POMT1, POMT2, POMZP3, PON1, PON2, POP1, POP4, POP5, POP7, POPDC1, POPDC3, PORCN, POT1, POU2AF1, POU2AF3, POU2F1, POU2F2,
POU3F1, POU3F4, PPARA, PPAT, PPCS, PPFIA1, PPFIA2, PPFIA3, PPFIBP2, PPHLN1, PPIB, PPIC, PPID, PPIE, PPIF, PPIH, PPIL1, PPIL3, PPIL4, PPIL6, PPL, PPM1F, PPM1G, PPM1J, PPM1L,
PPM1M, PPME1, PPP1CB, PPP1R12C, PPP1R13B, PPP1R16A, PPP1R16B, PPP1R1A, PPP1R21, PPP1R26, PPP1R37, PPP1R3C, PPP1R3F, PPP1R3G, PPP1R42, PPP1R9B, PPP2R2C, PPP2R3B, PPP2R3C, PPP2R5C, PPP2R5E, PPP3CA, PPP3CB, PPP4R4, PPP5C,
PPP6R2, PPWD1, PRC1, PRCC, PRCP, PRDM10, PRDM10-DT, PRDM14, PRDM16, PRDM2, PRDM5, PRDX6, PRELP, PREPL, PREX2, PRF1, PRH1-PRR4, PRICKLE1, PRICKLE2, PRICKLE4, PRIM1, PRIM2, PRKAA2, PRKACA, PRKACB,
PRKAG1, PRKAG2, PRKCH, PRKCI, PRKCQ, PRKCSH, PRKD1, PRKDC, PRKN, PRKRA, PRKRIP1, PRMT5, PRMT7, PRMT9, PRODH, PROK2, PRORP, PROSER1, PROX1, PRPF3, PRPF31, PRPF39, PRPF4, PRPS2, PRPSAP1,
PRPSAP2, PRR11, PRR13, PRR14, PRR19, PRR34, PRR5, PRR7, PRRG3, PRRG4, PRRT3, PRRT4, PRRX2, PRSS12, PRSS22, PRSS27, PRSS35, PRTFDC1, PRTG, PRUNE2, PRXL2A, PRXL2C, PSAT1, PSD3, PSENEN,
PSMA2, PSMA3-AS1, PSMA5, PSMA7, PSMB2, PSMB4, PSMB7, PSMC1, PSMC3, PSMC3IP, PSMC4, PSMC5, PSMC6, PSMD10, PSMD13, PSMD2, PSMD3, PSMD4, PSMD5, PSMD7, PSMD9, PSME2, PSME3, PSME3IP1, PSME4,
PSMG1, PSMG3, PSPH, PSRC1, PSTPIP2, PTCD1, PTCD2, PTCD3, PTCH2, PTCHD4, PTDSS1, PTDSS2, PTENP1, PTER, PTGER3, PTGFR, PTGR2, PTGS2, PTH2R, PTK2, PTK7, PTMS, PTOV1, PTPA, PTPDC1,
PTPMT1, PTPN13, PTPN18, PTPN22, PTPN23, PTPN3, PTPN7, PTPRH, PTRH1, PTRH2, PTRHD1, PUDP, PUM3, PUS10, PUS3, PVR, PWP1, PWP2, PWWP2A, PXMP2, PXMP4, PXT1, PXYLP1, PYCARD, PYGL,
PYROXD1, PYROXD2, QARS, QDPR, QNG1, QPCTL, QRFPR, QRSL1, QSER1, QTGAL, QTMAN, QTRT2, R3HDM1, R3HDM4, RAB11FIP2, RAB11FIP3, RAB17, RAB20, RAB22A, RAB23, RAB27A, RAB28, RAB29, RAB2B, RAB30
